Set: HS675T
Species: Homo sapiens
Database: Harmonizome dataset CCLE Cell Line Gene Mutation Profiles
Description: disease: colorectal cancer (Cell Line Ontology, CLO_0004038)
Set type: cell line
Association: gene-cell line associations by mutation of gene in cell line
Measurement: gene mutation by hybrid capture sequencing

Genes (62):
AAK1, ACACA, ADAM17, ADAM28, AKAP12, AKAP9, ALPK2, APC, AXL, BMP2K, BMP4, CACNB2, CAMK2G, CD44, CDKL3, CEP43, CHD5, CHD9, CLTCL1, CTBP2, EPHA6, EPHB6, ETV1, EWSR1, FGFR3,
FLI1, FN1, GLYATL2, GRIA3, GUCY2C, HIF1A, HNF1A, HSP90B1, ILK, ITPR2, KLK7, KMT2A, MAML3, MAP3K1, MAP3K14, MARK3, NCAM1, NEK3, NFKB1, NPAP1, NR1H2, OBSCN, PAX3, PIK3C2G, PKN2,
RBL2, RECQL4, RPS6KA5, SLC6A8, STK31, STRADA, TAF1L, TCF21, TNRC6B, TRIM37, TTBK1, TTN
